Gene set: ASTRESSIN
Species: Homo sapiens
Database: Harmonizome dataset DGIdb Drug Targets 2026
Description: A 30-membered homodetic cyclic peptide comprising the sequence D-Phe-His-Leu-Leu-Arg-Glu-Val-Leu-Glu-Nle-Ala-Arg-Ala-Glu-Gln-Leu-Ala-Gln-Glu-Ala-His-Lys-Asn-Arg-Lys-Leu-Nle-Glu-Ile-Ile-NH2 cyclised by an amide bridge, formed by condensation of the side-chain carboxy group of the Glu residue at position 19 and the side-chain amino group of the Lys residue at posoition 22. (Chemical Entities of Biological Interest Ontology, CHEBI_76649)
Link: https://dgidb.org/results?searchType=drug&searchTerms=ASTRESSIN
Set type: drug
Association: protein-drug associations by data aggregation and curation
Measurement: association by data aggregation

Genes (2):
CRHR2, CRHR1
